Relations of Homo sapiens S100Z in curated interaction databases, through Pathway Commons

S100Z interacts with BEX3 (IntAct/BioGRID) [PMID 32296183]; OIP5 (IntAct/BioGRID) [PMID 32296183]; RASSF2 (IntAct/BioGRID) [PMID 32296183]; RBM48 (IntAct/BioGRID) [PMID 32296183]; S100A1 (IntAct/BioGRID) [PMID 32296183]; S100A10 (IntAct/BioGRID) [PMID 32296183]; S100A3 (IntAct/BioGRID) [PMID 32296183]; S100B (IntAct/BioGRID) [PMID 32296183]; S100P (IntAct/BioGRID/HPRD) [PMID 11747429, 32296183]; SLC8A1 (IntAct) [PMID 31837246]; SNAPC5 (IntAct/BioGRID) [PMID 32296183].